ZNF354C (zinc finger protein 354C)
Homo sapiens, ChEA3 tissue library, lung

Content: genes co-expressed with the factor in samples of this tissue

Co-expressed genes (300):
APC, ZNF510, SMARCA5, RBFOX2, FAT4, APPBP2, ZNF730, TTC3, DNAJC13, TOP2B, TP53BP1, ZMYM4, TCAF1, SLF2, SMARCAD1, GPRASP2, MIB1, ZNF197, PIEZO2, HECTD2, ZNF608, ZNF418, MTX3, PCDHGB3, SMAD5,
RAB23, SLC30A9, CNTN3, NOTCH2, MGA, ANKRD50, AKAP11, TRIP12, ZNF300, SPIN1, SPECC1L, SACS, OSBPL8, ZNF436, UBE3A, BIVM-ERCC5, FAT1, CHD8, EIF2AK4, VCAN, ZNF528, CEP170, KIDINS220, ZSCAN23, CRYBG3,
TASOR, TCF12, TRAPPC11, SKIC3, YAP1, MED23, PRSS35, LIFR, PTPRD, LRCH2, GUCY1A2, NSD1, PEG3, LAMA4, XPO4, PBRM1, RYK, CCDC14, ERBIN, RSPO2, ZNF518B, PTPRG, ZNF135, PCDHGB5, TSPYL5,
CLTC, IL6ST, BBS10, ZNF736, ZNF532, DPY19L4, SLC25A46, FREM1, PCDHGA9, UBA6, ZFTA, RIC1, LTN1, CHD4, ZZZ3, ADGRA3, ZFP90, ZNF112, ANKRD17, WDFY3, ADGRB3, AFF4, NAA30, NREP, MEOX2,
EPG5, TET1, UBR1, ZNF560, DOP1A, FERMT2, CLOCK, FUBP1, DYNC2H1, DDX6, RIF1, EIF4B, ZNF229, PLPPR4, RANBP2, PCDHGB7, ZFYVE9, CLIC4, GOPC, CFAP97, ZNF732, ZFP28, PTAR1, CAMSAP1, USP24,
FBN1, U2SURP, ZKSCAN8, BLTP1, CDH11, ZMYM2, BACE1, CUL5, TPP2, EDIL3, SOX5, RFC1, MATR3, TLN2, RABGAP1, MTR, PCDHGB4, RP11-686D22.7, HCFC2, UBR3, CTC-325H20.7, PRR14L, EXTL2, PRDX3P4, ETAA1,
EEA1, RP11-508N12.3, PANK3, MED13, NAALAD2, EPC2, ARMCX2, RBM27, MIER3, DCTN5, SPCS3, ZNF43, SEPTIN8, HUWE1, BNIP3P24, STAG1, MPDZ, DDR2, SCAF8, UHMK1, RASA1, ERCC6L2, KIAA1143, ZFP62, ZNF318,
SMC5, TSC1, PCDHB15, HS2ST1, PHF3, GABPA, USP51, ATG2B, ECPAS, C5orf24, TRAK2, CAPRIN1, BDP1, PALM2AKAP2, ALKBH8, ZFYVE16, NYNRIN, ZNF711, SP1, ZDHHC17, COPB2, CDK6, HECTD1, ZHX1, ANKIB1,
ZNF841, SEPTIN11, MSANTD4, CIBAR1, PABPC4L, ZNF84, ZKSCAN2, UBR5, PTPDC1, RB1CC1, ARHGAP28, SF3B1, ARHGEF12, UBTD2, GTF2I, ATP11C, XPO1, SULT1E1, SNX18, ZNF678, PCNX4, FRYL, TRIP11, EDNRA, FREM2,
MFN1, PKD2, CAMSAP2, IPO5, ADGRL2, CPNE3, PCDH18, MAGED4B, MAP4K4, COL21A1, ADGRA2, HDLBP, RP11-478C6.6, APPL1, RP11-686D22.3, GTF2A1, TEAD1, ELP1, TRIO, BAZ1B, PRDM6, CTTNBP2, SUCO, PLCG1, SLC4A4,
ZNF189, UNC5C, GTF3C4, PCNX1, ATP10D, ZC3H11A, ZNF462, DYRK1A, SMURF2, SNX19, ATP8B2, PDGFRA, ZNF304, MMP16, SCARB2, ZNF606, CHD9, ARHGAP20, TWSG1, NID1, PCDHGB2, CCDC88A, DOCK1, RAPGEF2, NUP133,
DYNC1H1, KIRREL1, ZDHHC20, ROR2, DICER1, SENP6, SLFN12, DACT1, LRRC17, PIP4K2B, HBG2, PIK3C2A, FSTL1, RC3H2, UBE4A, B3GALT2, BNIP3P10, PDS5A, BNIP3P22, ROBO2, PCDHGA11, PCDHGB9P, CTPS2, FAT3, CUL7
